# Benzyladenine

Organism: Homo sapiens
Source: Probes & Drugs

Targets (6):
- TSHR (thyroid stimulating hormone receptor): biochemical pActivity 5.7
- CDK2 (cyclin dependent kinase 2): biochemical pActivity 4.21
- FTL (ferritin light chain): biochemical pActivity 4.3
- LMNA (lamin A/C): biochemical pActivity 5.5
- CYP2D6 (cytochrome P450 family 2 subfamily D member 6 (gene/pseudogene)): biochemical pActivity 4.9
- CYP1A2 (cytochrome P450 family 1 subfamily A member 2): biochemical pActivity 5.3
